Phenotype: decreased phosphorylation of RNA polymerase II C-terminal domain serine 2 residues during nitrogen starvation
Species: Schizosaccharomyces pombe
Database: PomBase single-locus phenotype annotations
Description: A cellular process phenotype in which the phosphorylation of the serine residue at position 2 within one or more copies of the heptapeptide repeat (YSPTSPS) of the C-terminal domain of RNA polymerase II occurs to a lower extent than normal when the cell is subject to nitrogen starvation.
Identifier: FYPO:0005039
Synonyms: decreased phosphorylation of RNA polymerase II C-terminal domain serine 2 residues during nitrogen depletion; decreased phosphorylation of RNA polymerase II C-terminal domain serine 2 residues during nitrogen deprivation; reduced phosphorylation of RNA polymerase II CTD serine 2 residues during nitrogen starvation
Parent terms: is a decreased protein phosphorylation during nitrogen starvation; is a abnormal RNA polymerase II C-terminal domain phosphorylation

Genes whose perturbation gives this phenotype (2):
- sty1 (mitogen-activated protein kinase Sty1): sty1delta (deletion, Western blot assay) PMID:22144909
- atf1 (Atf-CREB family transcription factor Atf1): atf1delta (deletion, Western blot assay) PMID:22144909
